Gene set: KEGG_PROXIMAL_TUBULE_BICARBONATE_RECLAMATION
Species: Homo sapiens
Database: MSigDB 2026.2.Hs, KEGG legacy pathways
Description: Proximal tubule bicarbonate reclamation. One of the major tasks of the renal proximal tubule (PT) is to secrete acid into the tubule lumen, thereby reabsorbing approximately 80% of the filtered bicarbonate (HCO3(-)), as well as generating new HCO3(-) for regulating blood pH. In the tubular lumen, filtered HCO3(-) combines with H(+) in a reaction catalyzed by CA IV. The CO2 thus produced rapidly diffuses into the tubular cells and is combined with water to produce intracellular H(+) and HCO3(-), catalyzed by soluble cytoplasmic CA II. HCO3(-) is then cotransported with Na(+) into blood via the NBC-1. The intracellular H(+) produced by CA II is secreted into the tubular lumen predominantly via the NHE-3. The PT creates the new HCO3(-) by taking glutamine and metabolizing it to two molecules each of NH4(+) and HCO3(-). The NH4(+) is excreted into the tubular lumen, and the HCO3(-) , which is new HCO3(-) , is returned to the blood, where it replaces the HCO3(-) lost earlier in the titration of nonvolatile acids.
Exact source: hsa04964

Members (23):
CA2, PCK1, GLUD2, SLC4A4, PCK2, ATP1A2, GLS2, SLC38A3, ATP1B4, ATP1B2, SLC9A3, FXYD2, GLUD1, SLC25A10, AQP1, CA4, MDH1, GLS, ATP1A4, ATP1A1, ATP1B1, ATP1B3, ATP1A3
